# lung saccule development

Organism: Sus scrofa
Source: Gene Ontology annotations
Aspect: biological process
Evidence codes: IEA electronic annotation

The biological process whose specific outcome is the progression of a lung saccule from an initial condition to its mature state. The lung saccule is the primitive gas exchange portion of the lung composed of type I and type II cells.

Genes annotated directly (1):
- FGF10 (fibroblast growth factor 10): involved in, IEA

Further genes annotated to more specific terms (1):
- STRA6 (signaling receptor and transporter of retinol STRA6)

Identifier: GO:0060430
Parent terms: is a animal gross anatomical part developmental process; part of lung alveolus development
Child terms with annotated genes: alveolar primary septum development (1)
